# positive regulation of calcium ion transmembrane transport

Organism: Mus musculus
Source: Gene Ontology annotations
Aspect: biological process
Evidence codes: ISO sequence orthology

Any process that activates or increases the frequency, rate or extent of calcium ion transmembrane transport.

Genes annotated directly (3):
- Gjc2 (gap junction protein, gamma 2): involved in, ISO
- Plp1 (proteolipid protein (myelin) 1): involved in, ISO
- Rapgef3 (Rap guanine nucleotide exchange factor (GEF) 3): involved in, ISO

Further genes annotated to more specific terms (68):
- F2 (coagulation factor II)
- Gpr39 (G protein-coupled receptor 39)
- Cemip (cell migration inducing protein, hyaluronan binding)
- Ppp3cb (protein phosphatase 3, catalytic subunit, beta isoform)
- P2rx5 (purinergic receptor P2X, ligand-gated ion channel, 5)
- Gimap3 (GTPase, IMAP family member 3)
- Lhcgr (luteinizing hormone/choriogonadotropin receptor)
- Npsr1 (neuropeptide S receptor 1)
- P2ry6 (pyrimidinergic receptor P2Y, G-protein coupled, 6)
- Bdkrb1 (bradykinin receptor, beta 1)
- Bak1 (BCL2-antagonist/killer 1)
- Grin1 (glutamate receptor, ionotropic, NMDA1 (zeta 1))
- Cd19 (CD19 antigen)
- P2rx1 (purinergic receptor P2X, ligand-gated ion channel, 1)
- Pdpk1 (3-phosphoinositide dependent protein kinase 1)
- Capn3 (calpain 3)
- Cacna1c (calcium channel, voltage-dependent, L type, alpha 1C subunit)
- Ednra (endothelin receptor type A)
- Plcg1 (phospholipase C, gamma 1)
- Gper1 (G protein-coupled estrogen receptor 1)
- Bax (BCL2-associated X protein)
- Trpc3 (transient receptor potential cation channel, subfamily C, member 3)
- Ppp3ca (protein phosphatase 3, catalytic subunit, alpha isoform)
- G6pdx (glucose-6-phosphate dehydrogenase X-linked)
- Snca (synuclein, alpha)
- Ppp3r2 (protein phosphatase 3, regulatory subunit B, alpha isoform (calcineurin B, type II))
- Abl1 (Abl proto-oncogene 1, non-receptor tyrosine kinase)
- Gimap5 (GTPase, IMAP family member 5)
- Ppp3cc (protein phosphatase 3, catalytic subunit, gamma isoform)
- Cx3cl1 (C-X3-C motif chemokine ligand 1)
- Cd4 (CD4 antigen)
- Cxcr3 (C-X-C motif chemokine receptor 3)
- Clec4b1 (C-type lectin domain family 4, member b1)
- Trpc1 (transient receptor potential cation channel, subfamily C, member 1)
- Ffar1 (free fatty acid receptor 1)
- Cav1 (caveolin 1, caveolae protein)
- Ntsr1 (neurotensin receptor 1)
- Casq1 (calsequestrin 1)
- Agtr1a (angiotensin II receptor, type 1a)
- F2r (coagulation factor II thrombin receptor)
- Grm6 (glutamate receptor, metabotropic 6)
- Thy1 (thymus cell antigen 1, theta)
- Il13 (interleukin 13)
- Cacna1d (calcium channel, voltage-dependent, L type, alpha 1D subunit)
- Adcyap1r1 (adenylate cyclase activating polypeptide 1 receptor 1)
- Akap6 (A kinase anchor protein 6)
- Ms4a1 (membrane-spanning 4-domains, subfamily A, member 1)
- Akap5 (A kinase anchor protein 5)
- Oga (O-GlcNAcase)
- Cxcl10 (C-X-C motif chemokine ligand 10)
- Ptgdr2 (prostaglandin D2 receptor 2)
- Ppp3r1 (protein phosphatase 3, regulatory subunit B, alpha isoform (calcineurin B, type I))
- Aplnr (apelin receptor)
- Adrb1 (adrenergic receptor, beta 1)
- G6pd2 (glucose-6-phosphate dehydrogenase 2)
- Cacnb2 (calcium channel, voltage-dependent, beta 2 subunit)
- P2rx7 (purinergic receptor P2X, ligand-gated ion channel, 7)
- Cxcl9 (C-X-C motif chemokine ligand 9)
- Bmp4 (bone morphogenetic protein 4)
- Trdn (triadin)
- F2rl3 (F2R like thrombin or trypsin receptor 3)
- Asph (aspartate-beta-hydroxylase)
- Gsto1 (glutathione S-transferase omega 1)
- P2rx4 (purinergic receptor P2X, ligand-gated ion channel 4)
- Sri (sorcin)
- Drd1 (dopamine receptor D1)
- Xcl1 (chemokine (C motif) ligand 1)
- Adrb2 (adrenergic receptor, beta 2)

Identifier: GO:1904427
Synonyms: positive regulation of calcium ion membrane transport; positive regulation of transmembrane calcium transport; up regulation of calcium ion membrane transport; up regulation of calcium ion transmembrane transport; up regulation of transmembrane calcium transport; up-regulation of calcium ion membrane transport
Parent terms: is a positive regulation of calcium ion transport; is a regulation of calcium ion transmembrane transport; is a positive regulation of cation transmembrane transport
Regulates: positively regulates calcium ion transmembrane transport
Child terms with annotated genes: positive regulation of calcium ion transport into cytosol (17); positive regulation of release of sequestered calcium ion into cytosol (36); positive regulation of calcium ion transmembrane transport via high voltage-gated calcium channel (5); positive regulation of calcium ion import across plasma membrane (13)
